Gene list: fibers
Species: Homo sapiens
Database: Harmonizome dataset Phosphosite Textmining Biological Term Annotations
Set type: biological term
Association: protein-biological term associations by occurrence of biological term in abstracts of publications describing phosphosite on protein
Measurement: association by text-mining

Genes (138):
ACTN1, ACTN4, ADD1, AFAP1, AKT1, APP, AQP2, ARHGDIA, ARHGEF2, ATM, ATR, AURKA, AURKB, BAIAP2, BRCA2, CALD1, CAMK2A, CAMK2B, CASQ1, CAV1, CCDC88A, CDK1, CDKN1A, CENPA, CFL1,
CHEK1, CHEK2, CNN3, CREB1, CRYAB, DAB1, DAG1, DAPK3, DCX, DSTN, DYNLT1, EFHD2, EP300, ERMN, EZR, FHOD1, FOXO1, GAP43, GEM, GJA8, GP1BB, GRIA1, GRID2, GRIK2, GSK3A,
GSK3B, H1-2, H2AX, H3-3B, H3C1, HMGN1, HSPB1, IRS1, ITGB3, KDR, KRT8, LIMA1, LIMK1, LIMK2, MAP2K1, MAP2K2, MAPK1, MAPK14, MAPK3, MAPK8IP3, MAPKAPK2, MAPT, MBP, MIP, MSN,
MYF6, MYL12B, MYL2, MYL9, MYOM2, NDC80, NET1, NOS3, NPHS1, NTRK1, NTRK2, ODF1, ODF2, PAK1, PARD6A, PECAM1, PLCG1, PPARGC1A, PPP1R12A, PPP1R9A, PRKAA1, PRKAA2, PRKCD, PTK2, PTK2B,
PTPN11, PTPRA, PXN, RB1, RDX, RELA, RET, RHOA, RHOB, RIMS1, RPH3A, RTKN, RYR1, SLC9A1, SLK, SMAD3, SMTNL1, SNAP25, SORBS1, SORBS3, SOX9, SRC, STAT3, SYN1, SYN2,
SYN3, TARDBP, TH, TNNI3, TNNT2, TP53, TPM1, TRIP6, TRPV1, TTN, VASP, VIM, WASF1
